# regulation of Malpighian tubule diameter

Organism: Drosophila melanogaster
Source: Gene Ontology annotations
Aspect: biological process
Evidence codes: IMP mutant phenotype

Ensuring that the Malpighian tubule is the correct width. Malpighian tubules have a uniform circumference along their length; the circumference of the tubes is eight cells during the time the cells are dividing, after which the cells rearrange producing tubes with a cirumference of two cells.

Genes annotated directly (3):
- EcR (Ecdysone receptor): involved in, IMP PMID:20209436
- raw (raw): involved in, IMP PMID:9286684
- rib (ribbon): involved in, IMP PMID:9286684

Identifier: GO:0035297
Parent terms: is a regulation of tube diameter; is a regulation of Malpighian tubule size
